GO term: alpha1-adrenergic receptor activity
Species: Sus scrofa
Database: Gene Ontology annotations
Description: Combining with epinephrine or norepinephrine to initiate a change in cell activity via activation of a G protein, with pharmacological characteristics of alpha1-adrenergic receptors; the activity involves transmitting the signal to the Gq alpha subunit of a heterotrimeric G protein.
Identifier: GO:0004937
Synonyms: alpha1 adrenoceptor
Parent terms: is a alpha-adrenergic receptor activity
Aspect: molecular function
Evidence codes: IBA biological aspect of ancestor; IEA electronic annotation; ISS sequence or structural similarity

Genes annotated directly (3):
- ADRA1B (adrenoceptor alpha 1B): enables, IEA; IBA
- ADRA1D (adrenoceptor alpha 1D): enables, IEA; IBA; ISS
- ADRA1A (adrenoceptor alpha 1A): enables, IEA; IBA
